positive regulation of protein tyrosine phosphatase activity (GO:1903615)
Mus musculus, miEAA, GO Annotations indirect mature

microRNAs (3):
- mmu-miR-301b-3p
- mmu-miR-30e-5p
- mmu-miR-297a-5p
